microRNA set: negative regulation of serine-type endopeptidase activity (GO:1900004)
Species: Homo sapiens
Database: miEAA, GO Annotations indirect mature

microRNAs (4):
hsa-let-7b-5p, hsa-miR-124-3p, hsa-miR-183-5p, hsa-miR-26b-5p
